Organism: Saccharomyces cerevisiae S288C
Source: Gene Ontology annotations
Aspect: cellular component
Evidence codes: IBA biological aspect of ancestor; IDA direct assay; IEA electronic annotation; IMP mutant phenotype; IPI physical interaction

Genes annotated directly (7):
- TOM70 (protein channel TOM70): part of, IDA PMID:9774667; IPI PMID:9774667
- TOM7 (Tom7p): part of, IMP PMID:8641278; IDA PMID:9774667; IPI PMID:9774667; IEA
- TOM22 (Tom22p): part of, IDA PMID:9774667; IPI PMID:9774667; IEA; IBA
- TOM20 (TOM complex receptor protein TOM20): part of, IDA PMID:9774667; IPI PMID:9774667; IEA; IBA
- TOM5 (Tom5p): part of, IDA PMID:9217162; IPI PMID:9774667; IBA
- TOM40 (TOM complex pore protein TOM40): part of, IDA PMID:9774667; IPI PMID:9774667; IBA
- TOM6 (Tom6p): part of, IMP PMID:7565772; IMP PMID:9774667; IPI PMID:9774667; IEA

Further genes annotated to more specific terms (5):
- MCO6 (Mco6p)
- MDM10 (Mdm10p)
- SAM35 (SAM complex subunit SAM35)
- SAM37 (SAM complex subunit SAM37)
- SAM50 (SAM complex subunit SAM50)

GO term: mitochondrial outer membrane translocase complex
A large complex of the mitochondrial outer membrane that mediates transport of proteins into all mitochondrial compartments.
Identifier: GO:0005742
Synonyms: mitochondrion outer membrane translocase complex
Parent terms: is a outer mitochondrial membrane protein complex
Child terms with annotated genes: SAM complex (5)
